# angiotensin type I receptor activity

Organism: Rattus norvegicus
Source: Gene Ontology annotations
Aspect: molecular function
Evidence codes: IBA biological aspect of ancestor; IDA direct assay; IEA electronic annotation; ISO sequence orthology; ISS sequence or structural similarity; NAS non-traceable author statement

An angiotensin receptor activity that acts via Gq-mediated activation of phospholipase C followed by phosphoinositide hydrolysis and Ca2+ signaling, and may act via additional signaling mechanisms.

Genes annotated directly (2):
- Agtr1a (angiotensin II receptor, type 1a): enables, IDA PMID:10747880; IDA PMID:11906170; IDA PMID:2041570; IBA; 2 more
- Agtr1b (angiotensin II receptor, type 1b): enables, NAS PMID:7606933; ISS; IBA

Identifier: GO:0001596
Synonyms: PLC-activating angiotensin receptor activity
Parent terms: is a angiotensin receptor activity
